Compound: L-NMMA
Species: Homo sapiens
Database: DSigDB
Evidence: PubChem bioassay activity

Targets (1):
- CYP19A1 (cytochrome P450 family 19 subfamily A member 1)
